GO term: RNA polymerase III type 3 promoter sequence-specific DNA binding
Species: Candida dubliniensis CD36
Database: Gene Ontology annotations
Description: Binding to a sequence of DNA that is a part of a type 3 promoter that controls transcription by RNA polymerase III (Pol III). A type 3 Pol III promoter is composed of elements upstream of the transcription start site, including a TATA box. The human U6 snRNA gene has a type 3 promoter. Type 3 Pol III promoters have not been observed in S. cerevisiae.
Identifier: GO:0001006
Parent terms: is a RNA polymerase III cis-regulatory region sequence-specific DNA binding
Aspect: molecular function
Evidence codes: IEA electronic annotation

Genes annotated directly (2):
- BRF1 (transcription factor TFIIIB subunit): enables, IEA
- TBP1 (TATA-binding protein): enables, IEA
